# CAPECITABINE

Organism: Homo sapiens
Source: DSigDB
Evidence: approved drug, PubChem bioassay activity

Targets (1):
- TYMS (thymidylate synthetase)
